Organism: Xenopus laevis
Source: Alliance of Genome Resources disease annotations
Evidence codes: IEA electronic annotation

Associated genes (1):
- slc9a6.L (solute carrier family 9, subfamily A (NHE6, cation proton antiporter 6), member 6 L homeolog): implicated via orthology, IEA based on SLC9A6 (Hsa)

Disease: X-linked female-restricted neurodegenerative disorder with Parkinsonism and cognitive impairment
A Parkinsonism that occurs in females characterized by progressive parkinsonism movement abnormalities associated with variable cognitive impairment and/or psychiatric abnormalities that has material basis in heterozygous mutation in the SLC9A6 gene on chromosome Xq26.
Identifier: DOID:0070827
Synonyms: NDPACX; neurodegenerative disorder, X-linked, female-restricted, with parkinsonism and cognitive impairment
Parent terms: is a X-linked dominant disease; is a Parkinsonism; is a neurodegenerative disease; is a cognitive disorder
